Organism: Homo sapiens
Source: Human Phenotype Ontology gene annotations

Genes with this phenotype in their diseases (41):
- CBS (cystathionine beta-synthase): Homocystinuria due to cystathionine beta-synthase deficiency (ORPHA:394, very frequent); classic homocystinuria (OMIM:236200, 11/11)
- LARS2 (leucyl-tRNA synthetase 2, mitochondrial): Perrault syndrome 4 (OMIM:615300, 3/17)
- SMS (spermine synthase): X-linked intellectual disability, Snyder type (ORPHA:3063, frequent)
- CTBP1 (C-terminal binding protein 1): Wolf-Hirschhorn syndrome (ORPHA:280, occasional)
- FBN1 (fibrillin 1): Marfan syndrome (OMIM:154700, 38/53); MASS Syndrome (OMIM:604308, 3/3)
- TGFB2 (transforming growth factor beta 2): Camurati-Engelmann disease 2 (OMIM:606631)
- ZDHHC9 (zDHHC palmitoyltransferase 9): intellectual developmental disorder, X-linked, syndromic, Raymond type (OMIM:300799); Lujan-Fryns syndrome (ORPHA:776, very frequent)
- FKBP14 (FKBP prolyl isomerase 14): Kyphoscoliotic Ehlers-Danlos syndrome due to FKBP22 deficiency (ORPHA:300179, very rare)
- NSD2 (nuclear receptor binding SET domain protein 2): Wolf-Hirschhorn syndrome (ORPHA:280, occasional)
- HERC1 (HECT and RLD domain containing E3 ubiquitin protein ligase family member 1): macrocephaly, dysmorphic facies, and psychomotor retardation (OMIM:617011, 2/2); Megalencephaly-severe kyphoscoliosis-overgrowth syndrome (ORPHA:457359, frequent)
- MED12 (mediator complex subunit 12): intellectual developmental disorder, X-linked, syndromic, Lujan-Fryns type (OMIM:309520); Lujan-Fryns syndrome (ORPHA:776, very frequent)
- DLG4 (discs large MAGUK scaffold protein 4): intellectual developmental disorder 62 (OMIM:618793, 1/3)
- CPLX1 (complexin 1): Wolf-Hirschhorn syndrome (ORPHA:280, occasional)
- SMAD3 (SMAD family member 3): Aneurysm-osteoarthritis syndrome (ORPHA:284984, occasional); aneurysm-osteoarthritis syndrome (OMIM:613795, 15/52)
- PTBP1 (polypyrimidine tract binding protein 1): STAD syndrome (OMIM:621495, 1/1)
- PIGG (phosphatidylinositol glycan anchor biosynthesis class G (EMM blood group)): Wolf-Hirschhorn syndrome (ORPHA:280, occasional)
- MAN2B1 (mannosidase alpha class 2B member 1): Alpha-mannosidosis, infantile form (ORPHA:309282, occasional)
- COL1A2 (collagen type I alpha 2 chain): Cardiac-valvular Ehlers-Danlos syndrome (ORPHA:230851, occasional)
- NELFA (negative elongation factor complex member A): Wolf-Hirschhorn syndrome (ORPHA:280, occasional)
- POR (cytochrome p450 oxidoreductase): Congenital adrenal hyperplasia due to cytochrome P450 oxidoreductase deficiency (ORPHA:95699, occasional)
- HPGD (15-hydroxyprostaglandin dehydrogenase): hypertrophic osteoarthropathy, primary, autosomal recessive, 1 (OMIM:259100)
- COL2A1 (collagen type II alpha 1 chain): Stickler syndrome type 1 (OMIM:108300)
- TGFBR1 (transforming growth factor beta receptor 1): Loeys-Dietz syndrome 1 (OMIM:609192, 7/35)
- LOX (lysyl oxidase): aortic aneurysm, familial thoracic 10 (OMIM:617168, 1/10)
- AKT1 (AKT serine/threonine kinase 1): Proteus syndrome (ORPHA:744, very frequent)
- THSD4 (thrombospondin type 1 domain containing 4): aortic aneurysm, familial thoracic 12 (OMIM:619825, 2/8)
- PLOD1 (procollagen-lysine,2-oxoglutarate 5-dioxygenase 1): Ehlers-Danlos syndrome, kyphoscoliotic type 1 (OMIM:225400); Kyphoscoliotic Ehlers-Danlos syndrome due to lysyl hydroxylase 1 deficiency (ORPHA:1900, frequent)
- MFAP5 (microfibril associated protein 5): aortic aneurysm, familial thoracic 9 (OMIM:616166)
- ASXL3 (ASXL transcriptional regulator 3): Bainbridge-Ropers syndrome (OMIM:615485, 3/12); Bainbridge-Ropers syndrome (ORPHA:352577, occasional)
- DSE (dermatan sulfate epimerase): Musculocontractural Ehlers-Danlos syndrome (ORPHA:2953, very frequent)
- NKAP (NFKB activating protein): intellectual developmental disorder, X-linked, syndromic, Hackmann-Di Donato type (OMIM:301039, 10/10)
- ATP6V1A (ATPase H+ transporting V1 subunit A): autosomal recessive cutis laxa type 2D (OMIM:617403, 1/3)
- UPF3B (UPF3B regulator of nonsense mediated mRNA decay): Lujan-Fryns syndrome (ORPHA:776, very frequent)
- LETM1 (leucine zipper and EF-hand containing transmembrane protein 1): Wolf-Hirschhorn syndrome (ORPHA:280, occasional)
- FBN2 (fibrillin 2): congenital contractural arachnodactyly (OMIM:121050); Congenital contractural arachnodactyly (ORPHA:115, frequent)
- RET (ret proto-oncogene): multiple endocrine neoplasia type 2B (OMIM:162300)
- TGFBR2 (transforming growth factor beta receptor 2): Loeys-Dietz syndrome 2 (OMIM:610168, 4/15)
- ZNF469 (zinc finger protein 469): brittle cornea syndrome 1 (OMIM:229200)
- CHST14 (carbohydrate sulfotransferase 14): Musculocontractural Ehlers-Danlos syndrome (ORPHA:2953, very frequent)
- ATP6V1E1 (ATPase H+ transporting V1 subunit E1): autosomal recessive cutis laxa type 2C (OMIM:617402, 2/4)
- SMAD2 (SMAD family member 2): Loeys-Dietz syndrome 6 (OMIM:619656, 1/4)

Phenotype: Disproportionate tall stature
A tall and slim body build with increased arm span to height ratio (>1.05) and a reduced upper-to-lower segment ratio (<0.85), i.e., unusually long arms and legs. The extremities as well as the hands and feet are unusually slim.
Identifier: HP:0001519
Synonyms: Dolichostenomelia; Marfanoid body habitus; Marfanoid habitus; Reduced upper-lower segment ratio
Parent terms: is a Tall stature
